Set: PMC7674017-mmc2.xlsx-KEA2-24 Hour Up
Species: Homo sapiens
Database: Enrichr library Rummagene signatures
Study: PMC7674017
Set type: gene sets mined from supplementary tables of open-access papers
Resource: https://rummagene.com/

Labelled up (36):
AKT1, CAMK1, CAMK2D, CAMK2G, CDK2, CSNK1A1, CSNK1D, CSNK1E, CSNK1G1, CSNK1G2, CSNK1G3, DYRK1A, DYRK1B, IGF1R, ILK, LYN, MAP2K1, MAP3K8, MAPK10, MAPK13, MAPK3, MAPK9, PAK1, PAK2, PRKAA1,
PRKAA2, PRKCB, PRKCD, PRKG1, ROCK1, RPS6KA3, RPS6KB1, RPS6KB2, TPTEP2-CSNK1E, UHMK1, WEE1
